peptidyl-glutamate ADP-deribosylation
Rattus norvegicus, Gene Ontology annotations

The removal of ADP-ribose from ADP-ribosylglutamate.

Identifier: GO:0140291
Parent terms: is a protein de-ADP-ribosylation
Aspect: biological process
Evidence codes: IEA electronic annotation; ISO sequence orthology; ISS sequence or structural similarity

Genes annotated directly (3):
- Oard1 (O-acyl-ADP-ribose deacylase 1): involved in, ISO
- Macrod1 (mono-ADP ribosylhydrolase 1): involved in, ISS; ISO
- Macrod2 (mono-ADP ribosylhydrolase 2): involved in, IEA; ISO
